GO term: regulation of retrograde transport, endosome to Golgi
Species: Caenorhabditis elegans
Database: Gene Ontology annotations
Description: Any process that modulates the frequency, rate or extent of retrograde transport, endosome to Golgi.
Identifier: GO:1905279
Synonyms: regulation of retrograde (endosome to Golgi) transport
Parent terms: is a regulation of intracellular transport; is a regulation of vesicle-mediated transport
Regulates: regulates retrograde transport, endosome to Golgi
Aspect: biological process
Evidence codes: NAS non-traceable author statement

Genes annotated directly (3):
- mon-2 (Monensin-resistant homolog 2): involved in, NAS PMID:30213940
- pad-1 (Protein pad-1): involved in, NAS PMID:30213940
- tat-5 (Phospholipid-transporting ATPase;putative phospholipid-transporting ATPase tat-5): involved in, NAS PMID:30213940

Complexes and other annotated entities (1):
- tat-5-mon-2-pad-1, golgi transporter complex: involved in, NAS PMID:30213940
